poly(A) binding
Candida albicans SC5314, Gene Ontology annotations

Binding to a sequence of adenylyl residues in an RNA molecule, such as the poly(A) tail, a sequence of adenylyl residues at the 3' end of eukaryotic mRNA.

Identifier: GO:0008143
Synonyms: poly(A) binding, within an RNA molecule; poly(rA) binding; poly-A binding; polyadenylate binding
Parent terms: is a poly-purine tract binding
Aspect: molecular function
Evidence codes: IBA biological aspect of ancestor; IEA electronic annotation

Genes annotated directly (1):
- CAALFM_C700250CA (uncharacterized protein): enables, IEA; IBA

Genes annotated directly: enables, IBA (5):
CAALFM_C101470WA, CAALFM_C103370WA, CAALFM_C209650WA, PAN3, PRP24
